# increased level of translation gene mRNA during nitrogen starvation

Organism: Schizosaccharomyces pombe
Source: PomBase single-locus phenotype annotations

A cell phenotype in which the amount of one or more translation RNAs measured in a cell is higher than normal (i.e. higher than observed in wild-type cells) when the cell is subject to nitrogen starvation. Translation RNAs are transcribed from genes whose products are involved in translation.

Genes whose perturbation gives this phenotype (1):
- ssp2 (AMP-activated serine/threonine-protein kinase catalytic subunit Ssp2): ssp2delta (deletion, transcript expression level) PMID:22375066

Identifier: FYPO:0004459
Synonyms: increased level of translation gene mRNA during nitrogen depletion; increased level of translation gene mRNA during nitrogen deprivation; increased level of translation gene RNA during nitrogen starvation; increased level of translation gene transcripts nitrogen starvation
Parent terms: is a increased RNA level during nitrogen starvation
